# TP53 (tumor protein p53)

Organism: Homo sapiens
Source: ChEA3 tissue library, liver
Content: genes co-expressed with the factor in samples of this tissue

Co-expressed genes (300):
SMARCC1, SMARCA4, PPRC1, RCC2, TGFBRAP1, KHDRBS1, EEF1G, HNRNPA1, TTLL4, RANBP3, RPL6, CCAR2, QARS, EIF3F, SLC1A5, PSME3, GTF2F1, TUBB, ANP32B, NCOA5, SF3B3, TFCP2, EIF3L, EEF2, PRMT1,
CNOT6, SLC7A1, SSRP1, NUP93, ABCF2, RPSA, MARS1, RPLP0, TP53BP1, CHST10, HNRNPUL1, XPO6, IPO9, SLC25A6, RPL13A, RPS6, EFTUD2, RPL12, RBM15B, RAI1, LARS1, FBL, ARHGEF2, RPS3, TRIM28,
DHX37, SAP130, QSOX2, BRD3, POLR1A, KPNB1, GATAD2A, RPL10A, PDCD11, CCNK, WDR4, RPL28, RTL6, SNRNP200, ANAPC1, RABGAP1, INTS9, CAMSAP1, AL034550.1, USP22, MTA2, IMPDH2, USP39, UBE2M, RNF41,
RFXANK, SENP3, CBX5, TMEM201, XPO5, NOLC1, GTF3C5, RPL14, NUCLEOLIN, PHC1P1, DCTN1, GNA12, ARMC9, CDK4, RPL26, MED12, CHD4, ABL1, COPG2, POLDIP3, ILF3, CNN2, EIF3D, GDF11, NDE1,
KDM1A, MACROH2A1, RPL4, SART3, FUBP1, NAT10, SAMD1, CHD8, HEATR1, SUPT16H, SKA3, E2F3, ABCC1, PES1, AP2B1, YARS1, EIF3H, DVL2, NUP188, YBX1, NCS1, TTYH3, TXLNA, NAT14, DNMT1,
PCYOX1L, CAD, CLIP2, RPS12, RPS11, ZMIZ1, PTBP1, ZNF142, PHC1, MAPRE1, CNTNAP1, PIEZO1, ARNT2, TWNK, CCDC136, UBE2I, TICRR, AP2M1, ZBED4, FLII, GTF3C4, CASP2, LMNB2, R3HDM1, CABIN1,
CIZ1, RPL19, PABPC4, RPL23, HMGXB3, NETO2, CDCA7L, PHF19, IARS1, UBTF, BLMH, RPS2, APEX1, RAN, TAF6, TRAIP, NLE1, SOX12, DCAF7, SPINDOC, EPRS1, TATDN2P2, KDM3B, PIP5K1C, TFAP4,
LIMK1, MTHFD2, SLC6A9, SEPTIN9, MCM6, DHX9, DHX8, SND1, RFWD3, AREL1, CNTROB, EZH2, HCFC1, SMARCAL1, CBX2, RPS4X, RPL7, PABPC1, EIF3B, GLI2, NF2, PRRC2A, ARHGDIA, GARS1, LMNB1,
MCM3, MSH2, TTF2, PRPF8, NCAPD2, NUP205, CS, THUMPD2, TPX2, NOL6, NACC1, PFAS, LARP1, EIF3C, RPS17, HNRNPA0, WASF2, LZTS2, POLA2, KIAA0753, SNRPA, NSMAF, RNF40, UHRF1, RGS20,
USP5, CTB-50L17.10, ZSWIM4, CHEK1, PLAGL2, RPS8, HNRNPAB, ANAPC7, SF3B2, NRSN2, POP1, ARHGAP23, DHX33, MEIS3P1, SPECC1, DAZAP1, AARS1, KCTD5, PRR11, EHMT2, CARM1, RNF44, SLC25A12, GCN1, NCDN,
CENPO, WDR35, RNPS1, HSP90AB1, ZNF300, TRAF3, RAVER1, SLC38A1, GMPS, YBX3, TBC1D10B, KCNIP1, CCT2, ZNF384, TTLL1, POLR3D, PIK3R2, HNRNPL, CTXN1, LRFN4, DTL, B3GALT6, HDAC1, CARD9, CDC25A,
PRDM4, RPS18, LDOC1, ZNF496, MAP7D1, SUFU, MMS19, QRICH1, CAPRIN1, KHSRP, DCAF15, RBM3, EIF2D, ELAVL1, IP6K1, KRABD3, GEMIN5, DHX38, CASC3, ANKRD52, NCOA6, VARS1, COLGALT1, MEX3A, CDT1
